Organism: Xenopus tropicalis
Source: Gene Ontology annotations
Aspect: biological process
Evidence codes: IBA biological aspect of ancestor; IEA electronic annotation

Genes annotated directly (2):
- traf3 (TNF receptor associated factor 3): acts upstream of or within, IEA
- myd88 (myeloid differentiation primary response 88): involved in, IBA

GO term: Toll signaling pathway
The series of molecular signals initiated by an extracellular ligand binding to the receptor Toll on the surface of a target cell, and ending with the regulation of a downstream cellular process, e.g. transcription.
Identifier: GO:0008063
Synonyms: Tl signaling pathway; Tl signalling pathway; Toll signalling pathway
Parent terms: is a cell surface receptor signaling pathway
